regulation of DNA-templated transcription elongation
Sus scrofa, Gene Ontology annotations

Any process that modulates the frequency, rate or extent of transcription elongation, the extension of an RNA molecule after transcription initiation and promoter clearance by the addition of ribonucleotides catalyzed by a DNA-dependent RNA polymerase.

Identifier: GO:0032784
Synonyms: regulation of DNA-dependent transcription, elongation; regulation of DNA-templated transcription, elongation; regulation of transcription elongation, DNA-dependent
Parent terms: is a regulation of DNA-templated transcription
Regulates: regulates DNA-templated transcription elongation
Child terms with annotated genes: negative regulation of DNA-templated transcription, elongation (15); positive regulation of DNA-templated transcription, elongation (25); regulation of transcription elongation by RNA polymerase II (47)
Aspect: biological process
Evidence codes: IBA biological aspect of ancestor; IEA electronic annotation

Genes annotated directly (4):
- CCAR2 (cell cycle and apoptosis regulator 2): involved in, IEA
- SETD5 (SET domain containing 5): involved in, IEA
- SUPT5H (SPT5 homolog, DSIF elongation factor subunit): involved in, IEA
- ZNF326 (zinc finger protein 326): involved in, IBA; IEA

Further genes annotated to more specific terms (53):
- INTS8 (integrator complex subunit 8)
- CDC73 (cell division cycle 73)
- HEXIM1 (HEXIM P-TEFb complex subunit 1)
- ELL (elongation factor for RNA polymerase II)
- ZMYND8 (zinc finger MYND-type containing 8)
- EAF2 (ELL associated factor 2)
- NELFB (negative elongation factor complex member B)
- A0A5G2QB68
- SCAF8 (SR-related CTD associated factor 8)
- GTF2F1 (general transcription factor IIF subunit 1)
- RNF8 (ring finger protein 8)
- SUPT4H1 (SPT4 homolog, DSIF elongation factor subunit)
- WDR43 (WD repeat domain 43)
- INTS11 (integrator complex subunit 11)
- CTNNB1 (catenin beta 1)
- PPP2CA (protein phosphatase 2 catalytic subunit alpha)
- LOC102165761 (heterogeneous nuclear ribonucleoprotein U)
- ZMYND11 (zinc finger MYND-type containing 11)
- TOX4 (TOX high mobility group box family member 4)
- INTS12 (integrator complex subunit 12)
- WDR82 (WD repeat domain 82)
- INTS9 (integrator complex subunit 9)
- ELL2 (elongation factor for RNA polymerase II 2)
- INTS14 (integrator complex subunit 14)
- LDB1 (LIM domain binding 1)
- PPP2R1A (protein phosphatase 2 scaffold subunit Aalpha)
- NELFCD (negative elongation factor complex member C/D)
- SUPT16H (SPT16 homolog, facilitates chromatin remodeling subunit)
- CCNK (cyclin K)
- INTS5 (integrator complex subunit 5)
- INTS3 (integrator complex subunit 3)
- PWWP2B (PWWP domain containing 2B)
- BTBD18 (BTB domain containing 18)
- RECQL5 (RecQ like helicase 5)
- NELFE (negative elongation factor complex member E)
- BRD4 (bromodomain containing 4)
- CCNT2 (cyclin T2)
- PARP1 (poly(ADP-ribose) polymerase 1)
- ZC3H4 (zinc finger CCCH-type containing 4)
- CDK13 (cyclin dependent kinase 13)
- INTS6 (integrator complex subunit 6)
- CCNT1 (cyclin T1)
- EAF1 (ELL associated factor 1)
- INTS15 (integrator complex subunit 15)
- ZC3H6 (zinc finger CCCH-type containing 6)
- CDK12 (cyclin dependent kinase 12)
- INTS10 (integrator complex subunit 10)
- INTS13 (integrator complex subunit 13)
- PPP1R10 (protein phosphatase 1 regulatory subunit 10)
- ELL3 (elongation factor for RNA polymerase II 3)
- INTS7 (integrator complex subunit 7)
- ZC3H8 (zinc finger CCCH-type containing 8)
- INTS1 (integrator complex subunit 1)
